oocyte differentiation
Caenorhabditis elegans, Gene Ontology annotations

The process in which a relatively unspecialized immature germ cell acquires the specialized features of a mature female gamete.

Identifier: GO:0009994
Synonyms: oocyte cell differentiation
Parent terms: is a developmental process involved in reproduction; is a cell differentiation; part of oogenesis
Child terms with annotated genes: oocyte development (87); oocyte fate commitment (1)
Aspect: biological process
Evidence codes: IEA electronic annotation

Genes annotated directly (1):
- prg-1 (Piwi-like protein 1): involved in, IEA

Further genes annotated to more specific terms (88):
kgb-1, ceh-18, msp-33, msp-77, lip-1, sec-61.G, msp-38, pgl-1, Y59H11AM.1, msp-64, msp-65, acy-4, msp-53, cdk-1, cyb-2.1, mep-1, msp-50, msp-45, elpc-3, mbk-2, msp-19, pptr-2, meg-4, meg-2, cyb-2.2,
msp-78, msp-57, egg-5, cyb-3, fbf-1, drh-3, rab-7, msp-142, mek-1, elli-1, inx-14, msp-63, msp-32, copz-1, glp-1, npp-10, msp-31, lag-1, meg-3, copb-2, msp-79, tut-1, tag-250, msp-3, ego-1,
egg-4, msp-81, aph-1, itr-1, Y59E9AR.1, ekl-1, meg-1, elpc-1, msp-56, wee-1.3, msp-36, arf-1, atx-2, vab-1, msp-76, mpk-1, msp-59, inx-22, msp-113, msp-152, csr-1, cyb-1, msp-51, oma-2, ife-1,
pptr-1, oma-1, Y59E9AR.7, rnp-1, msp-10, sir-2.4, rme-2, msp-49, msp-40, msp-55, atz-1, egg-3, gsa-1
